Organism: Rattus norvegicus
Source: Gene Ontology annotations
Aspect: molecular function
Evidence codes: IDA direct assay; IEA electronic annotation; IPI physical interaction; ISO sequence orthology; TAS traceable author statement

Genes annotated directly (9):
- Cxcr3: enables, IPI with RGD:1316123 PMID:10825390; IPI with RGD:1332044 PMID:10825390; IPI with RGD:1550709 PMID:10825390; IEA
- Ackr3: enables, IEA; ISO
- Gpr35 (G protein-coupled receptor 35): enables, ISO
- Cxcr1: enables, IEA
- Cxcr6: enables, IEA; ISO
- Cxcr4: enables, TAS PMID:12431218; ISO
- Cxcr2: enables, IDA PMID:17496165; IEA; ISO
- Gpr25 (G protein-coupled receptor 25): enables, IEA; ISO
- Cxcr5: enables, IEA

Shown not to apply (1):
- Gpr35 : enables, ISO

GO term: C-X-C chemokine receptor activity
Combining with a C-X-C chemokine and transmitting the signal from one side of the membrane to the other to initiate a change in cell activity. A C-X-C chemokine has a single amino acid between the first two cysteines of the characteristic four cysteine motif.
Identifier: GO:0016494
Parent terms: is a chemokine receptor activity
Child terms with annotated genes: interleukin-8 receptor activity (2); C-X-C motif chemokine 12 receptor activity (1)
